Organism: Homo sapiens
Source: Harmonizome dataset GO Molecular Function Annotations
Set type: molecular function
Association: gene-molecular function associations from curated gene annotations
Measurement: association by literature curation

Genes (17):
CRCP POLR1C POLR1D POLR2E POLR2F POLR2H POLR2K POLR2L POLR3A POLR3B POLR3C POLR3D POLR3F POLR3G POLR3GL POLR3H POLR3K

Gene set: rna polymerase iii activity
Catalysis of the reaction: nucleoside triphosphate + RNA(n) = diphosphate + RNA(n+1). Utilizes a DNA template that contains an RNA polymerase III specific promoter to direct initiation and catalyses DNA-template-directed extension of the 3'-end of an RNA strand by one nucleotide at a time. Can initiate a chain 'de novo'. (Gene Ontology, GO_0001056)
Link: http://amigo.geneontology.org/amigo/term/GO:0001056
